# StemCell_West07_29genes

Organism: Homo sapiens
Source: GeneSigDB
Tissue: Stem Cell
Study organism: Human
Platform: affy_U133A
Source paper: PMID 17234769, TableS5b1

Table S5b. Downregulated in ACC relative to Adenoma

Genes (24):
APOE, APOL3, BTN2A1, C1QB, CD7, CYB5R3, CYP11B1, DGAT1, EMCN, GIMAP6, GLS, GLUL, GRHL2, HLA-DPA1, HLA-DPB1, HLA-DRA, HLA-DRB1, HRC, KTN1, PAH, PLAGL1, SLC25A24, SUSD6, TGFBR2
